Organism: Caenorhabditis elegans
Source: WormEnrichr library Phenotypes WormBase 2018
Set type: genes associated with a phenotype

Genes (18):
- clk-1 (NADPH-dependent 3-demethoxyubiquinone 3-hydroxylase, mitochondrial)
- cyp-14A5 (CYtochrome P450 family)
- dld-1 (Dihydrolipoyl dehydrogenase, mitochondrial)
- gas-1 (putative NADH dehydrogenase)
- haly-1 (Histidine ammonia-lyase)
- isp-1 (Cytochrome b-c1 complex subunit Rieske, mitochondrial)
- lin-45 (Raf homolog serine/threonine-protein kinase)
- mek-2 (Dual specificity mitogen-activated protein kinase kinase mek-2)
- mev-1 (Succinate dehydrogenase cytochrome b560 subunit, mitochondrial)
- misc-1 (Mitochondrial 2-oxoglutarate/malate carrier protein)
- mpk-1 (Mitogen-activated protein kinase mpk-1)
- ncl-1 (B box-type domain-containing protein;B-box type zinc finger protein ncl-1;RING-type E3 ubiquitin transferase)
- nhr-8 (Nuclear hormone receptor family member nhr-8)
- nuo-6 (NADH dehydrogenase)
- rib-1 (Exostosin-1 homolog)
- rib-2 (Exostosin-like-3 homolog)
- tpk-1 (thiamine pyrophosphokinase 1)
- ucr-2.3 (Peptidase M16 N-terminal domain-containing protein)

Set: metabolic pathway variant WBPhenotype:0000463
